Organism: Mus musculus
Source: miEAA, miRBase Seed family mature

microRNAs (1):
mmu-miR-375-5p

microRNA set: CGACGAG
